Organism: Homo sapiens
Source: Enrichr library Virus-Host PPI P-HIPSTer 2020
Set type: human proteins that interact, or are predicted to interact, with a virus or viral protein
Resource: http://phipster.org/

Genes (9):
BAG3, GRB2, PCNA, RB1, RBL1, RBL2, SRC, STAT1, STAT3

Set: Human papillomavirus 127 E6
